Gene set: Otx1
Species: Homo sapiens
Database: Harmonizome dataset MotifMap Predicted Transcription Factor Targets
Description: orthodenticle homeobox 1. This gene encodes a member of the bicoid sub-family of homeodomain-containing transcription factors. The encoded protein acts as a transcription factor and may play a role in brain and sensory organ development. A similar protein in mouse is required for proper brain and sensory organ development and can cause epilepsy. Alternative splicing results in multiple transcript variants. [provided by RefSeq, Jan 2015] (NCBI Entrez Gene Database, 5013)
Set type: transcription factor
Association: target gene-transcription factor associations predicted using known transcription factor binding site motifs
Measurement: association by computational motif search

Genes (1):
EPHA4
